response to estrogen
Mus musculus, miEAA, miRPathDB GO Biological process mature

microRNAs (2):
- mmu-miR-5104
- mmu-miR-590-5p
